T cells, Blood
Mus musculus, singleCellBase

Subtypes: Th1 cell; Tfh cell; Naive T cells; T lymphocytes; Regulatory T cells (Treg); Immature T cells; Cytotoxic T cells
Papers: dropEst:pipeline for accurate estimation of molecular counts in droplet-based single-cell RNA-seq experiments | Single-cell RNA sequencing unveils an IL-10-producing helper subset that sustains humoral immunity during persistent infection | Intravenous nanoparticle vaccination generates stem-like TCF1 + neoantigen-specific CD8 + T cells | Single Cell Sequencing Analysis of Lizard Phagocytic Cell Populations and Their Role in Tail Regeneration | Single-cell transcriptome reveals the novel role of T-bet in suppressing the immature NK gene signature
Tissue: Blood

Markers, PMID 29921301 (1):
- Cd7 (CD7 antigen)

Markers, PMID 30487586 (3):
Ccl3, Cxcr6, Gzmb

Markers, PMID 30487586 (3):
Cxcr5 Sostdc1 Tcf7

Markers, PMID 33139915 (5):
Ccr7, Dapl1, Igfbp4, Lef1, Sell

Markers, PMID 32337387 (3):
Cd247, Lgals1, Cd8b1

Markers, PMID 32406817 (7):
Ncr1, Cd3e, Cd3d, Klrb1a, Klrb1c, Cd3g, Klrb1b

Markers, PMID 32075963 (1):
Ctla4

Markers, PMID 32515782 (1):
- Foxp3 (forkhead box P3)

Markers, PMID 30283141 (4):
Cd3e Cd4 Cd6 Cd8a

Markers, PMID 30283141 (4):
- Ahnak (AHNAK nucleoprotein)
- Cd3e (CD3 antigen, epsilon polypeptide)
- Cd8
- Thy1 (thymus cell antigen 1, theta)

Markers, PMID 30564855 (19):
S100a6, Cd3d, Cd8b1, Cd28, Il7r, Cd40, Lef1, Gzmk, Ccl5, Klrk1, Cd8a, Cd3e, Dapl1, Eomes, Cd5, Lgals1, Gzmm, Ms4a4b, Crtam

Markers, PMID 31551511 (1):
Cd3g

Markers, PMID 31574155 (1):
Cd3e

Markers, PMID 32668198 (1):
Cd3d
